Organism: Homo sapiens
Source: Harmonizome
Anatomical structure and cell type biomarker annotations from the HuBMAP ASCT+B tables

SCGN (Brain_CT2_CBI 304)
CD8A (Palatine tonsil_CT1_CD8 T cell)
TH (Peripheral nervous system_CT3_pelvic ganglion TH neuron)
ACTA2, COL1A1, COL3A1 (Lymph node_CT1_Myofibroblast)
ADAMTSL1, MEIS1, NPFFR2, SEMA3C (Brain_CT2_EMSN 228)
SLC6A4, TPH2 (Brain_CT2_Splat 397)
CILP2, IGFBP7 (Brain_CT2_Inh L2 PAX6 FREM2)
MOG (Spinal cord_CT1_Oligodendrocyte)
APOE, PILRA, SLPI (Ureter_CT2_lipofibroblast cell of ureter)
MARCHF11, PTPRK, SCGN (Brain_CT2_CBI 306)
CD19, CD34, IL7R, MME, PAX5 (Bone marrow_CT2_precursor B cell)
CD4, CD8A (Spleen_CT1_Naive CD8+ T Cell)
CKAP4 (Eye_CT2_limbal stem cell)
PDE3A, PPP1R17, RORB (Brain_CT2_Splat 411)
VIP (Peripheral nervous system_CT3_pterygopalatine ganglion VIP neuron)
TRIM22 (Brain_CT2_DLCT6b 104)
CXCL12, PECAM1, TNFSF11 (Lymph node_CT1_Medullary Reticular Cell)
ACTA2, GJA4, COXFA4L2 (Prostate gland_CT1_perictye)
ADAMTS17, CEMIP, PVALB (Brain_CT2_MGE 261)
NPPC, VASH2 (Brain_CT2_Midi 443)
DDR2, SCGN (Brain_CT2_CGE 277)
EPB41L4A, SV2C, SYT2 (Brain_CT2_Exc L3 LAMP5 CARM1P1)
CD34, CD36, PECAM1 (Large intestine_CT1_arteriole endothelial cell)
CD34, CD36, NOVA2, PECAM1, SOX17 (Small intestine_CT1_endothelial)
ACTA2, DES (Placenta_CT1_vascular smooth muscle cell)
B3GAT1, KLRK1, NCAM1 (Small intestine_CT1_natural killer cell)
CSF3, PECAM1, SELP (Prostate gland_CT2_vein endothelial cell)
MFAP4, STC1, TNC (Ureter_CT2_myofibroblast cell of ureter)
C7, DCN, MFAP4 (Prostate gland_CT1_interstitial fibroblast)
CD34 (Large intestine_CT1_perineurial cell)

Collection: HuBMAP ASCT+B Annotations
